regulation of T cell differentiation (GO:0045580)
Danio rerio, FishEnrichr library GO Biological Process GeneRIF

Set type: genes linked to the term through PubMed papers that mention both

Genes (9):
- etsrp (ETS1-related protein)
- etv6 (ETS variant transcription factor 6)
- gata1a (GATA binding protein 1a)
- il13 (interleukin 13)
- il4 (interleukin 4)
- irf7 (interferon regulatory factor 7)
- mpx (myeloid-specific peroxidase)
- tet1 (tet methylcytosine dioxygenase 1)
- tet3 (tet methylcytosine dioxygenase 3)
